Organism: Homo sapiens
Source: Harmonizome dataset CTD Gene-Chemical Interactions
Set type: chemical
Association: gene-chemical associations by manual literature curation
Measurement: association by literature curation

Genes (8):
PTGS2, REN, IL6, NOS2, NFKBIA, IL1B, TNF, RELA

Gene list: soyasaponin I
A triterpenoid saponin that is composed of soyasapogenol B having an alpha-L-rhamnopyranosyl-(1->2)-beta-D-galactopyranosyl-(1->2)-beta-D-glucopyranosiduronic acid moiety attached at the 3-position via a glycosidic linkage. (Chemical Entities of Biological Interest Ontology, CHEBI_9211)
Link: http://ctdbase.org/detail.go?type=chem&acc=C056684
